Organism: Danio rerio
Source: Gene Ontology annotations
Aspect: molecular function
Evidence codes: IBA biological aspect of ancestor; IEA electronic annotation; ISS sequence or structural similarity

Genes annotated directly (2):
- cmpk2: enables, IEA
- dtymk: enables, IEA; ISS; IBA

GO term: dTMP kinase activity
Catalysis of the reaction: dTMP + ATP = dTDP + ADP.
Identifier: GO:0004798
Synonyms: thymidylate kinase activity
Parent terms: is a deoxynucleoside phosphate kinase activity, ATP as phosphate donor
